Organism: Danio rerio
Source: Alliance of Genome Resources disease annotations
Evidence codes: IEA electronic annotation

Associated genes (2):
- ndufa9a (NADH:ubiquinone oxidoreductase subunit A9a): implicated via orthology, IEA based on NDUFA9 (Hsa)
- ndufa9b (NADH:ubiquinone oxidoreductase subunit A9b): implicated via orthology, IEA based on NDUFA9 (Hsa)

Disease: nuclear type mitochondrial complex I deficiency 26
A nuclear type mitochondrial complex I deficiency that has material basis in homozygous or compound heterozygous mutation in the NDUFA9 gene on chromosome 12p13.32.
Identifier: DOID:0112086
Synonyms: MC1DN26
Parent terms: is a autosomal recessive disease; is a nuclear type mitochondrial complex I deficiency
